# CLOCK (clock circadian regulator)

Organism: Homo sapiens
Source: ChEA3 tissue library, lymphatic
Content: genes co-expressed with the factor in samples of this tissue

Co-expressed genes (300):
XPR1, GOLGA4, FRYL, MTRNR2L12, CHP2, AC090094.1, ZBED6, CHM, PPP2R3A, FRS2, CACUL1, RP11-455G16.1, KMT2C, MKLN1, TRIP11, DELEC1, FGF13, FNIP1, DICER1, ZBTB34, EEA1, CPEB4, RP11-176H8.1, CRYBG3, GDAP2,
IDE, CDC73, ZNF451, MED13, TSEN2, MTRNR2L1, CHD9, SUMF1, SLC35F5, ERC1, FER, CLASP1, ARFGEF1, NF1, VCPIP1, BTBD7, UBN2, USP34, ZNF460, IQCF3, PIK3C3, ATF6, USP37, DNAJC13, ITCH,
USP9X, IL1RAP, FAM135A, NHLRC2, PIK3R4, RLIM, ABCA1, MYO9A, DIAPH2, XRN1, AL023806.1, SHC4, REV3L, RALGAPA1, ZFX, CFL1P1, PIK3C2A, SACS, DMBT1L1, NAPG, PHF3, ARPP19, STAM2, ARSB, PDS5B,
LMBR1, SAMD8, TMEM184C, ASH1L, FNDC3B, SEL1L, CDKL1, ZNF407, WDR44, AC140076.1, PRDM7, GOLGB1, BIRC6, SLC30A7, ABHD12B, HOOK3, C4orf17, LHFPL5, EFCAB14, TET2, RIF1, DDI2, PATE4, RANBP2, AKAP11,
ATE1, REPS2, CILK1, RSPRY1, SCYL2, NFAT5, RP11-677N16.1, BLTP1, HBS1L, HSPE1P25, RP11-317B17.4, LCA5, ENTPD7, AQR, TRIM23, AKAP9, LCLAT1, ASCC3, HECTD1, NRIP1, VPS13D, CSNK1G3, ZFP82, GADL1, RPL35AP23,
OR7A5, ZNF805, DPH6, FABP2, ADAM17, RP11-162G10.1, TMEM33, CPSF2, IQGAP1, SHPRH, TTC3, ZBTB41, COG5, PTBP3, FPR3, PCDHA4, CREB3L2, GARRE1, ZNF41, RP11-289A15.1, NEK5, AFF1, RP11-226E21.4, ZNF571, DNAJC3,
ANGPTL7, RAPGEF2, HUS1, SLC30A6, SEC24A, NPM1P26, TACR2, EPG5, RP11-274J7.3, ZNF124, AC007919.19, BBS9, AKT3, VPS8, ZNF484, RP1-261D10.1, GSG1, OR2D3, MTRNR2L8, CCDC169, ZNF507, CPLANE1, FBXO28, SLC26A2, RP11-9J18.1,
AFF4, POLK, RP11-288K12.1, RO60, MTRNR2L10, RP11-271C24.3, PANK3, CARD6, AHR, FNDC3A, BMPR2, CNTN2, CXADR, RP11-320P11.1, PDE7B, ARHGAP5, MTRNR2L11, CCDC7, TMEM39A, LPP, RP11-479I16.2, MTMR7, KIF16B, RP11-177N22.2, POLHP1,
ANKRD17, AC005154.8, POMK, FBXL4, RP11-484L7.2, NT5DC3, RAB11FIP1P1, RPL13P4, ZFYVE26, HCFC2, TPM3P7, TOR1AIP2, ZFYVE16, IGHJ3, RPS15AP16, ERVFRD-1, TTLL5, ARHGEF12, CEP295, RPL35P3, SENP1, GAPVD1, USP32, RPS4XP5, MYNN,
SESTD1, RPS16P5, UTRN, SLC39A9, HBP1, MACF1, FBXO45, RP4-800M22.2, VPS26BP1, RPS26P21, SYNJ2, CLLU1, CNOT1, FBXO30, UBR2, CLN5, IGHJ4, GPR180, VPS13B, ZNF625, PALS1, OR11A1, REDIC1, MBNL2, CDCA4P1,
MTR, AGFG1, MAML2, OLA1P3, RP11-1060J15.3, MYL12AP1, COG6, UGGT2, GJD4, ZMYM1, MTCO3P23, PCDHGB9P, CTBS, RB1CC1, TRIP12, STYX, ADAMTSL3, CCL28, RP11-349G13.1, RNF138P1, TAS2R18P, IGKV3-20, KRABD2, COX6CP17, USP33,
FNIP2, XPO4, CCDC30, PDZD9, ACBD5, SERAC1, AC096921.2, DST, HUWE1, FBXL2, KAT6A, ACOT11, NSD1, TMTC3, PLEKHA8, MFAP3, BCAS3, RP11-292B8.2, ACER3, PHTF1, CYP20A1, RPL36AP33, RSF1, HIPK3, CRNKL1
